Organism: Homo sapiens
Source: DSigDB
Evidence: PubChem bioassay activity

Targets (4):
- AHR (aryl hydrocarbon receptor): AhR Potency (uM) 66.8136 uM
- AR (androgen receptor): Potency 39.3668 uM; AR Potency (uM) 61.8773 uM
- CYP19A1 (cytochrome P450 family 19 subfamily A member 1): Potency 43.8058 uM
- NR1H4 (nuclear receptor subfamily 1 group H member 4)

Compound: 1-O-Hexyl-2,3,5-trimethylhydroquinone
